# tubulin complex assembly (GO:0007021)

Organism: Mus musculus
Source: miEAA, GO Annotations indirect mature

microRNAs (4):
- mmu-miR-340-5p
- mmu-miR-9-5p
- mmu-miR-26a-5p
- mmu-miR-425-5p
